Organism: Homo sapiens
Source: Alliance of Genome Resources disease annotations
Evidence codes: IAGP association of genotype and phenotype

Associated genes (1):
- NOTCH3 (notch receptor 3): implicated, IAGP

Disease: familial partial lipodystrophy type 1
A familial partial lipodystrophy characterized by loss of adipose tissue that is confined to the extremities with normal or increased fat in other areas of the body.
Identifier: DOID:0070207
Synonyms: familial partial lipodystrophy, Kobberling type; familial partial lipodystrophy, Köbberling type; FPLD1
Parent terms: is a familial partial lipodystrophy
